Organism: Homo sapiens
Source: Enrichr library BioPlex 2017
Set type: proteins that physically interact with the named protein or belong to its complex
Resource: http://bioplex.hms.harvard.edu/

Genes (10):
- GSTM5 (glutathione S-transferase mu 5)
- HSPA5 (heat shock protein family A (Hsp70) member 5)
- CACNA2D1 (calcium voltage-gated channel auxiliary subunit alpha2delta 1)
- AMIGO1 (adhesion molecule with Ig like domain 1)
- RIC3 (RIC3 acetylcholine receptor chaperone)
- FKBP14 (FKBP prolyl isomerase 14)
- RNF170 (ring finger protein 170)
- GALNS (galactosamine (N-acetyl)-6-sulfatase)
- CD109 (CD109 molecule)
- TMUB2 (transmembrane and ubiquitin like domain containing 2)

Gene list: ERLIN2
